# rRNA (guanine-N1-)-methyltransferase activity

Organism: Schizosaccharomyces pombe
Source: Gene Ontology annotations
Aspect: molecular function
Evidence codes: ISS sequence or structural similarity

Catalysis of the reaction: S-adenosyl-L-methionine + rRNA = S-adenosyl-L-homocysteine + rRNA containing N1-methylguanine.

Genes annotated directly (1):
- mrm1 (ribose methyltransferase): enables, ISS

Identifier: GO:0008989
Synonyms: ribosomal ribonucleate guanine 1-methyltransferase activity; S-adenosyl-L-methionine:rRNA (guanine-1-N-)-methyltransferase activity
Parent terms: is a N-methyltransferase activity; is a rRNA (guanine) methyltransferase activity
